# MM253

Organism: Homo sapiens
Source: Harmonizome dataset DepMap CRISPR Gene Dependency
Set type: cell line
Association: gene-cell line associations by sensitivity of cell line to gene knockdown
Measurement: relative cell proliferation

Melanoma cell line (Cancer Dependency Map)

Genes (1299):
ANKEF1, C1orf174, TMEM140, CT55, BZW2, SCGN, FASTK, DRC9, FKRP, SEMA7A, ATP10B, HSD17B6, ZRANB3, RBMXL2, KLRC4, USP45, ARSD, TAS2R13, DNAAF1, SLC2A9, HMG20B, TMEM255A, CHRNA4, TRIM58, TMEM238,
PLA2G1B, ZNF385B, CDS1, TDRD3, EME2, CSRNP2, KLHL29, GPR62, SPACA4, C10orf62, ZYG11A, CALHM5, ARSH, UNC5D, AP1AR, FRRS1L, CIMAP1B, RIPPLY2, ARHGAP36, NR1H3, GPR15LG, TNFSF9, FSD2, OSR1, NPHP4,
PAX2, SEC31B, ERICH3, SORL1, IDUA, TMEM160, ANKRD37, ZNF346, BCORL1, SYTL3, LRRC8D, CPS1, ULK1, METTL24, SYNGR4, RPTN, TGM2, ANKRD10, TMEM86B, TNIP3, RIPOR3, FUZ, ANKRD53, LPAR6, SEMG1,
NPAS1, RBPMS2, IRAK2, SLC35E4, RSBN1L, MAP2, MAMDC2, HOXC8, SLC37A3, C12orf57, GOPC, CSHL1, DNASE1L2, C3orf80, ANKRD33, PNKD, BTBD10, FAM124B, TMEM169, MITF, EIF4EBP3, RASIP1, CPN1, NOTUM, TCEAL2,
PLA2G15, PIF1, CCDC13, CYP39A1, UBQLN1, PCSK1N, SOX14, KRT80, SLITRK2, STC2, KRABD2, OR5M10, AMH, KLK11, CFAP90, DKK2, IGF2, RNF222, FAM184A, APCS, NALF2, ADAMTS1, RAB38, YY2, ETHE1,
SERPINB3, LMF1, SLC49A3, EGFL8, COQ10A, ECE1, LILRA2, PRIMA1, CELA2B, RECK, ROPN1L, SLC25A4, KMT5C, NECTIN2, DBP, CDH19, FSTL3, KRT9, AFF1, SLC25A35, ZNF581, AADACL3, THYN1, SULT4A1, RGR,
RASAL3, MOBP, FOXL1, ZNF837, HTRA3, TBC1D9, TOM1L1, CCN4, VCPKMT, PAQR3, HACD1, CYP3A4, PCDH17, SHOX2, SRD5A1, LRRC40, ADGRG2, IGF2R, MC4R, PROCR, ANKK1, NFATC3, TMPPE, LIN7B, SSNA1,
STRA6, ZNF839, SPSB1, REX1BD, ATP7B, LINGO1, TBC1D9B, TEX47, ZKSCAN7, GNRH2, MLYCD, PBK, PLIN2, VSIG10L, UFSP1, CISD1, OVCA2, RMDN1, ZFYVE16, ZNF264, ACADVL, ATOH7, TRIM39, TMEM129, HOXA1,
NUDT7, CCKAR, ZNF148, ACTL10, NBEA, CCDC149, MEX3C, MRFAP1L1, GARIN1A, ATP8B3, VCF1, FAM53A, IER5, NKX6-1, LAMC1, CRYGN, COLGALT1, FMO3, BTBD1, TXLNG, RTL8A, GRIK5, LAP3, NEDD9, LTC4S,
C4orf46, CIB2, SCNN1A, MTDH, UNC119B, GLI4, EFCAB6, AGBL3, PRSS58, ZNF496, MMP20, TMEM254, SCNN1D, SLITRK5, LBX2, ADCY10, CRLF3, CC2D1B, ASF1A, THAP10, TBL2, FNDC10, FBXO22, CCNG1, TNNT1,
HES4, FADS6, H1-4, ARV1, ZNF565, MMP19, KRTAP19-5, PRR15, TMEM52, DMBT1, RXRB, JAM3, TTLL10, VPS26B, GLYATL3, LDLRAD2, ZNF728, TPSD1, MELTF, SPACA9, MC1R, KCNS1, TFAP2A, ZCCHC3, BPNT2,
NLRP10, DVL3, MPND, ZNF512B, TMEM123, DDIT3, NOXO1, ARC, MYH2, MSC, PLCE1, TMEM240, TPH2, SLCO3A1, SLC5A10, MYLK, MYO5A, B3GAT1, BTN3A2, CDKN2A, REC114, ZNF467, ZNF705G, FEM1C, NUDT16,
ZNF616, UST, CSAG1, LRRC14B, MAFK, SLC24A3, STARD5, CRYBB2, MGA, DND1, ESPN, C3, RPGR, JRKL, PCDHAC1, ANO3, PDPN, TMEM278, CNOT12, BORCS6, CA11, HOXC11, CAV2, EEF1AKMT2, ACER2,
ZNF696, LMTK1, TTC17, CELF2, SPSB3, SLC66A2, IL6, NDUFA12, H4C4, SLC38A10, GYPA, NPBWR1, ZMYM2, NKIRAS1, GPRIN2, RAP1GAP, PALS2, NEURL1B, H3C3, VPREB3, AQP1, GSTO1, PANX3, KHNYN, FAM167B,
KRTAP3-3, FERD3L, TNNC2, INIP, KLHL35, CHRAC1, PITPNA, CDC42EP1, TNFSF13B, EMSY, RASSF1, SLC34A3, KCNMB1, JPT2, KCNA1, NIPSNAP3A, YTHDC2, SPHK1, AVPI1, VAMP2, SPART, SMIM10, PAXX, SUMF1, OR51B5,
EN1, RYR2, SLX4IP, RARB, SPNS2, CIPC, HLA-E, PIM3, FDXACB1, CPEB3, TCTA, HOXA11, TCF15, UQCC6, CDR2L, FAM181B, SRL, CAPN14, TGFBI, ISOC1, WDR38, PADI3, BCLAF3, SIKE1, OR8G5,
KLHL25, CRMP1, VSTM4, SLC8A2, NLRP3, BET1L, COPS9, GP5, AVEN, CACNB4, FBXL17, KCTD12, MMP2, GIGYF1, ZNF268, PTGIR, STH, GSTA4, C19orf81, SPMAP1, CATSPER4, IFIT2, TMEM139, SHISA4, KLHDC3,
CYP2A13, EMX1, KCNA3, PPM1H, BLOC1S4, TAF15, MAP3K5, OR52N1, RIDA, FBXL5, ATF7IP, JAK3, ALKBH4, OR2T5, R3HCC1, LIMS2, PEX7, STUM, MPP4, SIX2, FAM135B, MSRB1, HOXC5, BRAF, LETMD1,
APOC1, KIAA0586, USP20, LRP2, DRC11, CCN3, BCAS4, IL6R, DPH7, CRB1, HIBADH, SLC22A1, NUDT11, FGF18, CHIC1, FBXW5, MMP23B, JAZF1, SLC25A16, CDH1, PODXL2, OR10V1, KISS1R, C6orf118, RELL2,
PDGFA, MDH1B, TMPRSS11A, TNR, NAAA, KBTBD6, ZNF281, PTPN9, ST3GAL2, CBX2, ACSS2, RNASET2, MRM1, LRRC47, TMEM35B, PHYKPL, TGFB1, UBE2A, KCNQ2, ARHGEF1, ENDOV, CHURC1, TAP1, CCT8L2, GLB1L2,
SACK1E, FAM8A1, CES4A, FGL2, ZDHHC18, CLPP, CRYGC, SYNPO2L, ING2, UVSSA, NDUFS6, BCAS3, PRKAR1B, ZSCAN29, USP19, EPHB4, OAZ1, ALDH1A1, FAM131C, TRPM4, CBR1, FZD3, UAP1L1, CHPF, USP43,
SLCO2B1, TSPAN6, SOX15, AARD, MGAT2, RABAC1, CLDN22, H1-10, OR10G8, SAMD10, AXL, PCDHGB1, RAB21, IDNK, NRG2, TAPBP, REM2, BNC2, PLXNA2, FSCN1, LRRC23, GAS7, MORC3, SIGLEC1, DDC,
LRRC3, SIRAL1, DAW1, PDXP, FLT3LG, NHSL1, LXN, CBS, RGS11, H1-8, RPRM, MISP, MSRB2, SLC2A5, IRF4, CASP4, UNC5C, FAM194C, CLDN18, PHF23, EXO1, OLFM2, GNAQ, SAMD11, HCRT,
E2F4, DISP1, SH2D2A, HSPH1, ANHX, KCNH8, TMC2, RNPEP, TMEM44, KIAA1328, ENO3, TNS3, ZBTB47, UCK1, NAGK, ATP6V0E2, C22orf23, PHLDA3, SPINK5, RAB15, PF4V1, PCDHGA9, IQCF2, GPR108, LMBR1,
PAGR1, EPHA1, NUAK1, HSPA6, NFKBID, DCAF8L2, CCDC15, PCMTD2, H4C1, TGM1, ANKRD1, SSPN, C8orf33, ANKRD24, SOX10, ADO, RASGRF2, PIGW, TMEM184B, FMO2, LCMT2, GRPEL2, PCDHB5, MAP2K1, ARL13B,
KLHL28, RDH5, ARL4C, CILP2, PSMC3IP, MS4A6E, NPHP3, HERC5, SYTL2, ARHGAP30, KRT83, SLC25A53, SWSAP1, RCC2, MAP2K2, MADCAM1, ATP1A4, ZNF587B, BLOC1S3, PLA2G4A, C8orf82, SOCS4, SPSB4, C17orf75, PI4K2A,
CCDC22, TANC1, OR51M1, SLC35E3, GANC, FUOM, AP1S3, GRIA1, KRTAP4-4, RHOV, CPSF4L, HDAC6, VGF, SLC9A3, NCR3LG1, MAN2B2, BOK, HRAS, NPTXR, CRAMP1, DBF4B, MLNR, EPB41L4A, TOR1AIP1, MMEL1,
GRAMD1B, RASSF7, GRB14, SH2D5, RABL6, TMEM135, CDC25C, FGF6, HK3, ANP32E, NAA11, CARHSP1, LURAP1L, SHROOM3, CYB561D2, PLAC8L1, SLC18B1, KLF9, ZC3H6, PCDHA4, TMEM252, SERPINB8, MZF1, RNF216, CIRBP,
TET1, CHRNE, DYNLT3, SLC36A1, CSPG4, MARCKS, TBC1D16, RAMP1, ADAM12, TMUB1, H3C2, EPB42, ELFN1, POU4F3, SLC25A48, TGFB3, CDC50A, ORMDL1, KCNMA1, CLEC2A, MRI1, ZBTB45, IGFBPL1, TMEM235, ATP6V0A2,
CATSPERB, MIEN1, KLHL11, SSTR1, TFR2, OR52B6, MGAM, SDS, TMEM186, GSX2, DDR2, ADCK5, MDGA1, TAAR8, KRTAP8-1, WRNIP1, OR2F2, IGFBP1, CHST12, ADM, ARGFX, TRIM65, SMYD2, ZNF660, GTPBP3,
SMIM29, HRH3, HPSE, STT3B, PIK3CD, MTNR1A, INPP4B, TK1, RAPGEFL1, BAIAP3, PIGM, CCNT1, SCAF1, UBE2QL1, CLEC4D, GALNTL5, TYRO3, CCDC81, STAT5A, MOGAT3, CGA, ZNF789, CFAP410, SYT3, SIMC1,
ARL6IP5, SULT1B1, UBAC2, LRTM2, HIF1AN, REPS1, RASA1, ADAMTS15, PAGE1, KRTAP4-8, KIF5A, LYL1, CBLN2, IZUMO2, TOR1B, ANOS1, USP25, SREK1IP1, CNIH4, CDCA3, RAD51AP2, SIRT7, SLC7A13, MIF4GD, CNTNAP3B,
HSD3B1, NAGS, SNPH, ZNF747, HEPACAM, PRRG2, SOX5, DYNLT2B, GALK2, PRMT6, NDFIP2, KDM5C, SLC4A1AP, ACYP2, OR8B8, TMEM207, ZXDC, CD40, OR52E8, CA2, BRSK1, SLC12A1, PXMP2, ABCD4, ZC3HAV1,
EPB41L3, DNM1, ADCK2, SMIM18, HOXB5, KCTD17, TRIM25, XTBD1, PTH1R, PNMA1, MAP4K1, TNIP2, LRATD2, SLC27A4, DFFB, ADPRS, TNNI3, KCND3, TIPE3, SIX1, GLUD2, TCEA1, METTL23, RILP, DTNBP1,
TBC1D10B, ACSM2A, TBX19, MEGF6, NPFFR2, OR2G6, HSD11B1L, DCDC2B, CCBE1, TLCD3A, DZANK1, SEL1L3, MAPK1, RPUSD1, ADI1, PLA1A, CPEB2, SEZ6, ILKAP, GAGE12H, MAP3K3, ZFAND5, PWWP3A, MN1, RDH16,
HYI, FBXO15, FAM89A, NUDT15, PGRMC1, DIPK1B, FAM117B, C19orf47, TRIML2, ARF6, EEF1AKMT3, RDH10, AKR1E2, ASB10, ZXDB, GRIN1, HSPG2, GSTM1, FBXO45, SERINC4, MUC15, CCDC68, AMPD3, ZSCAN18, PLEKHS1,
TJP3, MCF2L2, PRSS16, RGCC, FAM217A, SLC2A10, CKAP2L, TMCO4, KRIT1, BRK1, PHPT1, NPB, FAM174C, CIDEB, HOXD13, RHOB, FSCN2, PRAG1, MYO5B, RALGPS1, FMNL2, PTPRZ1, TCFL5, BLM, BTBD17,
GJC2, USP32, ERICH4, LTAP1, IGSF3, VN1R1, RHOBTB1, TGFBR3L, ACBD4, H3C10, SHPK, HBZ, FAM161A, ACSL1, ZNF280A, OSBPL10, CD200R1L, PAAF1, INPP1, SCD5, OR2T2, KRTAP3-2, TRIOBP, DEK, FAM234A,
KCNMB4, DDAH1, HOXB2, PKP3, CRHR2, NONO, ADAMTS17, CCDC42, CHST13, RNF26, HMGB2, OR5M1, ZC3H12C, RFLNA, NAXD, FOXL2, EDAR, MIF, IRF2BP1, RAPGEF4, ALKBH5, PATZ1, GK5, ARSB, TPRG1L,
SLC27A5, IGLL5, HOXD11, AKR1A1, ZCCHC10, L3MBTL3, RNF149, KLRG2, DKK3, TRAPPC10, TMEM245, G6PC3, PCP4, ANKRD26, RGS9, CPED1, FBXO31, THSD1, BRSK2, SARDH, DMRTC2, KRTAP4-3, TTR, C6orf136, NELL1,
GARIN5A, TSC2, IER3, HERC6, GIPR, H1-2, EPHX4, CARD14, SIX4, LRRTM4, SPATA2L, OGG1, GCNT3, SCHIP1, RGS5, H4C3, H2AC25, KIFAP3, SYNRG, DYRK1B, MAP3K13, ZNF451, OR5T3, CLCNKB, KRTAP13-2,
OR8B12, CMYA5, KCNH3, EBPL, LRAT, NHLH1, NSUN5, OR6M1, GIMAP2, OR5AS1, PCDHGA8, NUDT3, CREG2, RIN2, IL7R, FAM110C, TGM7, ZSCAN16, GABRQ, COA1, FOXJ2, VSIG1, SNAP29, PPIC, PROSER2,
MPG, TARS3, FAM86B2, MAOB, CDK2AP1, RASL10A, FN1, SIDT2, MINDY2, NDST4, KPNA7, SMUG1, CDNF, CTSA, BID, CLCN6, POLE3, EHD4, VASP, MATN1, H3C4, HASPIN, ADD1, BLOC1S6, MARCHF9,
NAA38, SDHAF1, ITM2C, LYST, HES3, TMEM132D, SPTBN5, ADH7, PDS5A, TMBIM6, IL11, MOSMO, ZNF358, GRAMD1A, FGGY, TMEM220, SPA17, DLK2, FGF22, MRFAP1, SH3BP2, ANKRD65, OR6C75, EXOC3L1, TTLL1,
OR2B3, FRG1, BAX, AMDHD1, ANKS1B, ANXA11, BCL9L, VAMP3, MACROH2A1, AP3B1, TCEANC, OR52N2, IGFBP7, ATG4B, MATN4, SOX8, TMEM161B, TMEM184C, MRNIP, RRP36, MYPN, TTC16, H2BC26, C17orf58, SMPD2,
DIDO1, TARBP2, PLBD1, PHLDA1, NOTCH1, DDX50, TCF20, PSPC1, RALYL, POC1A, KCNRG, LGALS3BP, PAXIP1, SLCO4A1, SZT2, SLC35D2, SPATA31A1, CD226, PDP1, CORO1C, NDUFAF6, LRRC45, BORCS8, ASAP2, ACRV1,
FETUB, FMNL3, ABITRAM, GNGT1, SLFNL1, MIEF1, OTOR, TAS2R3, FAM76A, EBI3, CCNL2, RUNDC3A, B3GNT7, ELOA, APOLD1, CFI, CEP20, HPCA, NAP1L2, SNORC, NACC2, GAS1, CCM2L, HNMT, LDAF1,
CASTOR1, PHF13, ADCY9, PRRG3, RAB6B, PODNL1, IFITM1, NRSN2, DTD1, BIN1, SLC38A2, CXCL8, ZNF277, LRRC1, CCL3L3, BARX1, SFXN4, KRT2, STPG1, CNP, TRIB3, GPD1, RARRES1, PLAC9, PRKCA,
MIGA1, CLDN15, FAM135A, WDR44, ZNF311, TBX3, FRMPD2, TNFRSF1A, MYG1, AQP10, SOX9, ILDR1, KDM7A, TIGD5, SNX3, CYB5D1, SELENOH, UBE2Z, GASK1B, CLEC4F, CCND3, PRR14L, STAG2, MARCKSL1, COX18,
HTN3, RGL1, MBD6, MMRN1, RIT1, PCDHB13, PKP2, ZEB2, DUSP5, POTEE, EPHA8, UPK2, ITGA4, LPIN2, IL23A, EYA1, MAFB, ACKR3, SEC24B, ERP27, GOT1, CTSL, LMNTD1, CRYZL1, HIPK1,
IGSF8, CLEC10A, ZNF843, ANKRD2, DMPK, DCAKD, KCNJ8, UBL3, KIFBP, OR2C3, KLRC3, KRT85, OR52N5, SEC14L3, ATG14, RSBN1, TIMMDC1, LUZP2, SLC30A4, CCDC9, SLC22A5, CD7, GDF7, COXFA4L2, TTC7B,
ACOXL, ATP9B, HELB, TNFRSF4, LMO7, VCPIP1, ULBP3, MREG, OTOG, TNFRSF6B, IL1RAPL1, IKZF5, SASH1, GON7, WNT9B, TMCO6, RANGRF, STAMBPL1, PLEKHB2, RAB13, ARHGEF19, RASGRP1, CYP2D6, QNG1

Link: https://depmap.org/portal/cell_line/ACH-001970
